microRNA set: Rfc1
Species: Mus musculus
Database: miEAA, NPInter mature

microRNAs (7):
- mmu-miR-1981-5p
- mmu-miR-29a-3p
- mmu-miR-107-3p
- mmu-miR-1971
- mmu-miR-103-3p
- mmu-miR-1927
- mmu-miR-709
